intracellular protein transport (GO:0006886)
Rattus norvegicus, miEAA, GO Annotations indirect mature

microRNAs (6):
rno-miR-24-3p rno-miR-298-5p rno-miR-29a-3p rno-miR-29b-3p rno-miR-29c-3p rno-miR-497-5p
